Organism: Homo sapiens
Source: GenCC gene-disease validity submissions

Genes (2):
- STRA6 (signaling receptor and transporter of retinol STRA6): strong (autosomal recessive, Labcorp Genetics (formerly Invitae)) PMID:17273977 PMID:19309693; supportive (autosomal dominant, Orphanet) PMID:17503335; strong (autosomal recessive, PanelApp Australia) PMID:17273977 PMID:17503335; definitive (autosomal recessive, G2P) PMID:11857549 PMID:17273977
- WNT7B (Wnt family member 7B): supportive (autosomal dominant, Orphanet) PMID:35790350

Disease: microphthalmia, syndromic 9
Identifier: MONDO:0011010
